Organism: Aspergillus nidulans FGSC A4
Source: Gene Ontology annotations
Aspect: biological process
Evidence codes: IBA biological aspect of ancestor; IEA electronic annotation

Genes annotated directly (2):
- ANIA_04774 (uroporphyrinogen-III C-methyltransferase): involved in, IBA; IEA
- ANIA_06710 (bifunctional precorrin-2 dehydrogenase/sirohydrochlorin ferrochelatase MET8): involved in, IBA; IEA

GO term: siroheme biosynthetic process
The chemical reactions and pathways resulting in the formation of siroheme, a tetrahydroporphyrin with adjacent, reduced pyrrole rings.
Identifier: GO:0019354
Synonyms: sirohaem biosynthesis; sirohaem biosynthetic process; siroheme anabolism; siroheme biosynthesis; siroheme formation; siroheme synthesis
Parent terms: is a heme biosynthetic process
